Organism: Homo sapiens
Source: Probes & Drugs

Targets (18):
- KCNJ5 (potassium inwardly rectifying channel subfamily J member 5): blocker, inhibitor
- KCNT1 (potassium sodium-activated channel subfamily T member 1): activator, agonist; biochemical pActivity 7.15
- KCNT2 (potassium sodium-activated channel subfamily T member 2): inhibitor; biochemical pActivity 7.92
- MAPT (microtubule associated protein tau): biochemical pActivity 4.7
- PRKCA (protein kinase C alpha): biochemical pActivity 8.02
- PRKCB (protein kinase C beta): biochemical pActivity 8.02
- PRKCD (protein kinase C delta): biochemical pActivity 7.2; cellular pActivity 6.54
- PRKCE (protein kinase C epsilon): biochemical pActivity 7.3
- PRKCG (protein kinase C gamma): biochemical pActivity 8.02
- PRKCH (protein kinase C eta): biochemical pActivity 8.02
- PRKCI (protein kinase C iota): biochemical pActivity 8.02
- PRKCQ (protein kinase C theta): biochemical pActivity 8.02
- PRKCZ (protein kinase C zeta): biochemical pActivity 8.02
- PRKD1 (protein kinase D1): biochemical pActivity 8.02
- PRKD3 (protein kinase D3): biochemical pActivity 8.02
- RASGRP3 (RAS guanyl releasing protein 3): cellular pActivity 7.09
- RORC (RAR related orphan receptor C): biochemical pActivity 5.0
- TRPV4 (transient receptor potential cation channel subfamily V member 4): activator, agonist; biochemical pActivity 7.9

Compound: Phorbol 12-myristate 13-acetate diester
